PFOCR Pathways 2023
Organism: Homo sapiens
Source: Enrichr
Each entry lists genes read from a pathway figure of a published paper.

PMC7203229 F3: TFAP2B, NPS, TFAP2C, NOTCH1, TCF4, CTCF, TCF3, TFAP2A
PMC3890531 F4: GRN, BAD, STAT3, IGF1, IGF1R
PMC5979540 F7: SOX2, APC, TEF, NANOG, KRAS, MSC, INHA
PMC3890716 F2: STS, CCR1, DDC, CAD, AMT, KLHL27
PMC3252731 F1: MYD88, TBK1, TRAF6, IRF3, IRAK1, IRAK4, TLR4
PMC3893574 F1: SMAD3, IRS1, PTEN, IGF1, MTOR, IGF1R
PMC3894494 F7: MYD88, VWF, TIRAP, CD14, VCAM1, TLR4, ICAM1
PMC3895844 F2: RHOA, EGF, PXN, STAT3, CRK, FYN, KALRN, JAK2
PMC3887674 F1: NANOS2, SOX2, GDNF, TAF4B, NANOG, GFRA1
PMC2788936 F3: TLR2, MYD88, TLR9, TLR8, IL18, TLR7, TLR4, TLR3
PMC3896749 F9: TLR2, MYD88, IRF3, TIRAP, TNF, TLR4
PMC3896784 F8: SOCS3, FTO, STAT3, LEPR, JAK2
PMC3896945 F1: RXRA, NCOR1, PPARA, NAMPT, TFAM, CD38, NRF1, MTOR
PMC3899946 F2: MDC1, CDS1, CDK2, ATM, CDC25A, BRCA1, CDC25C
PMC3900298 F5: SHH, TRPV1, GLI2, GLI1, GLI3
PMC3900493 F1: CD4, LTBR, ELL, LTB, ESAM, LTA
PMC3900493 F2: CD40, CXCL13, CD4, LTBR, LTB, CXCR5, LTA, ICOS
PMC3900498 F1: RHEB, IRS2, PTEN, TSC2, TSC1, PDK1, MTOR
PMC3901146 F3: XIAP, TRAF6, ATM, FADD, TAB2, MDM2
PMC3901523 F3: CDKN1B, CDKN2D, CDKN1A, HES1, NEUROG1, NEUROD1, ATOH1
PMC4909440 F1: PREX2, CDKN1C, PTEN, RAC1, IGF2
PMC3902172 F7: NOTCH1, JAG1, NOTCH2, HES1, DLL1, MSC, DLL4
PMC3903161 F1: ATG3, ATG101, ULK1, MTOR, ATG14, ATG5, ATG13, ATG12
PMC3903278 F8: ROCK1, LIMK1, LIMK2, RHO, EGFR
PMC4426444 F2: C5, FES, DAP, FAS, KLHL27, TCN1
PMC3904234 F1: TRAF5, TRAF6, IL25, TRAF2, IL17RE, IL17RC, IL17RB
PMC4542009 F1: NRP1, NRP2, SRC, PIGF, VHL, VEGFC, EGFR, VEGFB
PMC1940051 F2: SMAD3, SMAD2, SMAD4, HGF, TGFBR1, TGFBR2
PMC3904630 F9: NRL, CRX, NR2E3, RORB, OTX2, NEUROD1
PMC3904668 F1: MYD88, BCR, CD180, VAV1, TLR4
PMC3905242 F1: BLM, MRE11, CDK2, ATM, CDC25A, CDK1, ATR, CDC25C
PMC3905242 F4: MRE11, ATM, LIG4, BID, RAD50
PMC3905285 F4: LIPT2, BOLA3, NFU1, IBA57, LIAS, LIPT1
PMC3906328 F1: RNF11, TRAF6, ANAPC5, TAX1BP1, NOD2, ITCH
PMC3907121 F1: BCR, EPO, BAD, STAT3, GRB2, EPOR, JAK2
PMC3908331 F9: PCNA, MAL, CAR14, CDK2, MPL, BUB3, C2, CA14
PMC4685736 F1: IL21, IRF4, CTLA4, NOD2, GC
PMC3910500 F6: IRS1, TSC2, TSC1, PDK1, EIF4E
PMC3910515 F7: TGFB1, SMAD3, SMAD2, SMAD5, SMAD4, SMAD1
PMC3911027 F4: POR, MAL, HBD, FADD, PDC
